positive regulation of thymocyte apoptotic process
Bos taurus, Gene Ontology annotations

Any process that activates or increases the frequency, rate or extent of thymocyte death by apoptotic process.

Identifier: GO:0070245
Synonyms: up regulation of thymocyte apoptosis; up-regulation of thymocyte apoptosis; upregulation of thymocyte apoptosis
Parent terms: is a positive regulation of T cell apoptotic process; is a regulation of thymocyte apoptotic process
Regulates: positively regulates thymocyte apoptotic process
Aspect: biological process
Evidence codes: IEA electronic annotation

Genes annotated directly (2):
- BBC3 (BCL2 binding component 3): involved in, IEA
- ZC3H8 (zinc finger CCCH-type containing 8): involved in, IEA
